Relations of Homo sapiens LZTFL1 in curated interaction databases, through Pathway Commons

LZTFL1 interacts with APEX1 (BioGRID) [PMID 28986522]; BAP1 (BioGRID) [PMID 35446349]; BBS1 (IntAct/BioGRID) [PMID 26186194, 27173435, 28514442, 33961781]; BBS2 (IntAct/BioGRID) [PMID 22072986, 26186194, 27173435, 28514442, 33961781]; BBS4 (IntAct/BioGRID) [PMID 26186194, 28514442, 33961781]; BBS5 (IntAct/BioGRID) [PMID 26186194, 27173435, 28514442, 33961781]; BBS7 (IntAct/BioGRID) [PMID 22072986, 26186194, 27173435, 28514442, 33961781]; BBS9 (IntAct/BioGRID) [PMID 22072986, 26186194, 27173435, 28514442, 33961781]; BLMH (BioGRID) [PMID 22863883]; BUB3 (IntAct/BioGRID) [PMID 27173435]; CEP250 (IntAct/BioGRID) [PMID 26186194, 28514442, 33961781]; EHHADH (IntAct/BioGRID) [PMID 32296183]; ELAVL1 (BioGRID) [PMID 19322201]; EZR (IntAct/BioGRID) [PMID 29568061]; FZD5 (IntAct/BioGRID) [PMID 21988832]; GTF2E2 (BioGRID) [PMID 33961781]; HNF4A (BIND) [PMID 14988562]; HNRNPD (BioGRID) [PMID 35831314]; HNRNPDL (BioGRID) [PMID 33961781]; IQCF1 (BioGRID) [PMID 33961781]; LANCL2 (BioGRID) [PMID 35831314]; MAPT (IntAct) [PMID 26269332]; MAX (BIND) [PMID 12808131]; MOB1A (IntAct/BioGRID) [PMID 32296183]; MYC (BIND) [PMID 12808131].
LZTFL1 interacts with NTAQ1 (IntAct/BioGRID) [PMID 25416956, 31515488]; PELI2 (IntAct/BioGRID) [PMID 32296183]; PES1 (BioGRID) [PMID 22863883]; PHB2 (BioGRID) [PMID 33961781]; PICK1 (IntAct/BioGRID) [PMID 32296183]; PSMA1 (IntAct/BioGRID) [PMID 32296183]; PSMB1 (IntAct/BioGRID) [PMID 32296183]; PSPC1 (BioGRID) [PMID 26344197]; RIGI (BioGRID) [PMID 32513696]; ROCK2 (IntAct/BioGRID) [PMID 27173435]; RPUSD2 (BioGRID) [PMID 22863883]; SC5D (BioGRID) [PMID 33961781]; SDCBP (IntAct/BioGRID) [PMID 25416956, 32296183]; SEPSECS (IntAct/BioGRID) [PMID 27173435]; SH3GLB2 (BioGRID) [PMID 22863883]; SH3PXD2B (BioGRID) [PMID 26344197]; TAF1 (BIND) [PMID 12808131]; TMEM241 (BioGRID) [PMID 33961781]; TMEM38A (IntAct/BioGRID) [PMID 28514442, 33961781]; TRIM67 (BioGRID) [PMID 36215168]; TRIM68 (IntAct/BioGRID) [PMID 32296183]; TSNAXIP1 (BioGRID) [PMID 33961781]; TTC8 (IntAct/BioGRID) [PMID 26186194, 27173435, 28514442, 33961781]; TUBA8 (BioGRID) [PMID 32296183]; UBXN7 (BioGRID) [PMID 22863883].
LZTFL1 interacts with UNC45A (BioGRID) [PMID 35831314]; UPF1 (BioGRID) [PMID 35831314].